Disease: Melnick-Needles syndrome
Species: Homo sapiens
Database: Rat Genome Database disease ontology annotations
Description: An otopalatodigital syndrome spectrum disorder characterized by short stature, facial dysmorphism, osseous abnormalities involving the majority of the axial and appendicular skeleton resulting in impaired speech and masticatory problems that has material basis in heterozygous or hemizygous mutation in the FLNA gene on chromosome Xq28.
Identifier: DOID:0111788
Synonyms: Melnick Needles Osteodysplasty; MNS; Osteodysplasty of Melnick and Needles
Parent terms: is a X-linked monogenic disease; is a otopalatodigital syndrome spectrum disorder
Evidence codes: IAGP association of genotype and phenotype

Genes annotated directly (2):
- FLNA (filamin A): IAGP from OMIM; IAGP from ClinVar PMID:10982489; IAGP from ClinVar PMID:12612583; 19 more
- LOC107988032: IAGP from ClinVar PMID:28492532
